Organism: Homo sapiens
Source: Enrichr library Rummagene transcription factors
Set type: gene sets mined from supplementary tables of open-access papers
Resource: https://rummagene.com/

Genes (24):
ITPRIPL2, PPM1L, SYNC, BRPF1, CLP1, PTCHD1, TXNDC15, ALKBH2, TMED10, MIDEAS, TCIM, ATP2B4, PHF5A, SMAD3, YTHDF1, DDX6, SMAD1, ZNF592, RASGEF1A, LAMA2, LRRC55, RNF139, ZNF263, BAD

Gene list: PMC6739105-aau4139 Table S5.xlsx-CMC-ZNF436 ZNF436
Study: PMC6739105
